Transcription factor: ZNF583 (zinc finger protein 583)
Species: Homo sapiens
Database: ChEA3, ARCHS4 co-expression library
Content: the 300 genes whose expression follows the factor's most closely across public RNA-seq samples

Co-expressed genes (300):
OR10A3, ZDHHC11B, LPAL2, UTS2B, VN1R21P, DLGAP2, RBMY2NP, PKD1L2, CTDSP1, SLC26A2, GSDMA, ZNF716, ZNF780A, MBD4, TMEM105, ZNF471, FAM47E, PGM5P4, ZNF713, ORC6, IGSF5, ZNF321P, ACBD7, SLC25A6P4, CCDC122,
MPV17L, CCDC127, ZNF506, ERVW-1, EFHB, PTK6, FAM221A, TMC7, ZBTB8B, RDH13, CA5A, PPP5D1P, AP4S1, TSLIG3C, TCF23, ZNF793, ZNF556, HCAR1, PKD2L2, IRGM, C2CD3, ZNF554, GPR82, OR7D2, ZBTB8A,
GEMIN6, NPFFR1, ELOCP33, ZNF774, INO80C, GK5, NPHP3, ZNF726, GJD2, WDPCP, ZNF891, ATP1A4, RILPL1, SLC35E3, SLC35A5, RPS6KA5, ACOXL, U2AF2, KIR3DX1, HYKK, MCF2L2, PNLIPP1, HERC2P9, ZNF154, ABRAXAS1,
TLCD2, ZNF383, LRRC57, LRRC55, UBXN2A, TRAPPC3L, PCDHA4, GTF2IRD2, KRTAP9-6, TSPAN10, SH2D3A, ADGRD2, USP8, ATXN7L3, ODF2L, TMEM266, CNR2, TRIM73, UPF1, NMTRS-TGA3-1, IGHD1-1, IGHD1-14, IGHD1-20, IGHD1-26, IGHD1-7,
IGHD1OR15-1A, IGHD1OR15-1B, IGHD2-21, IGHD4-11, IGHD4-17, IGHD4-23, IGHD4-4, IGHD4OR15-4A, IGHD4OR15-4B, IGHD5-12, IGHD5-18, IGHD5-24, IGHD5-5, IGHD5OR15-5A, IGHD5OR15-5B, IGHD6-13, IGHD6-19, IGHD6-25, IGHD6-6, IGHD7-27, IGHVIII-22-2, TRBD1, TRDD1, TRDD2, TRDD3,
TRIM60P10Y, ELOCP4, MRPS17P1, PANO1, IGHD3OR15-3A, IGHD3OR15-3B, TSPY21P, ELOCP13, IGLON5, KRTAP5-14P, ADAMTSL3, TCEANC2, GSTT4, GANAB, YWHAEP2, USHBP1, PAAF1, NMNAT1, F2RL3, MTND3P3, TSPY16P, NUGGC, PLEKHD1, CATSPERG, IGHD2OR15-2A,
IGHD2OR15-2B, RP1L1, CCNB3P1, NEK5, ELOCP9, HERC2P8, ZNF674, RBM22P2, SPEF2, ZNF431, CDY8P, PCDHB1, BLTP2, LRRC36, SZRD1, ASPA, MOGS, CCDC30, MDS2, HNRNPL, PSPN, LYPD5, HDGF, ZNF850, ZNF273,
LRRTM4, CYP27C1, ZNF675, KIF6, P2RX5-TAX1BP3, NACC1, INPPL1, MTND3P20, APH1A, ISY1-RAB43, CCDC90B, IZUMO2, ZNF665, GPR157, HERC2P5, NFE2L1, PRDM5, NOP9, EIF4G1, RDH16, HEMK1, MORN3, BCAS4, PBX2, ORC4,
HNRNPA1P54, RPS6P20, PDILT, ZNF445, PCDHA9, PRRC2A, ZNF70, DAND5, TERB1, CROCCP3, LINC02210, EBPL, BAG6, OR7E94P, LRRC59, PRR19, ZNF26, MPLKIP, ASB3, MINK1, FLII, AKT1, TMEM192, IGKV2D-36, PRPF19,
CNKSR3, LYRM7, CA5B, ZNF382, RHBG, ELOCP10, ELOCP34, TCAF2, PRKCSH, NUCB1, ZNF670-ZNF695, TRAPPC2, ZNF829, ABHD1, OLA1P3, RAB35, CDHR4, MOGAT3, HDLBP, CDKL5, ZC3H12D, SMG5, PCDHGA6, ZNF557, XKR9,
ZNF724, RAD23B, TAOK2, TTC7B, CCSER1, ZIK1P1, C5AR2, SLC25A6P2, NELFB, RNFT2, FBXW10, SP1, ZDHHC15, ABCA9, SLC9A4, P3H4, ACIN1, EEF2, GPR137C, CHMP4B, CYB5R5, ZBTB3, USP9YP24, OPHN1, DISP2,
GALR1, OLA1P2, KCNG4, ZDHHC5, ZNF257, CRIPTOP1, CYSLTR1, PDCD6IPP2, FAM227A, ZNF8, MYH9, HNRNPUL1, WDR1, FAM120A, SLC25A16, TRIM28, ARPIN, IFT22, ZNF7, MGAT4C, SND1, ZNF835, PCBD2, INTS1, WNT9B
